regulation of thymocyte migration
Rattus norvegicus, Gene Ontology annotations

Any process that modulates the frequency, rate or extent of thymocyte migration.

Identifier: GO:2000410
Synonyms: regulation of thymic lymphocyte migration
Parent terms: is a regulation of T cell migration
Regulates: regulates thymocyte migration
Child terms with annotated genes: positive regulation of thymocyte migration (3); regulation of fibronectin-dependent thymocyte migration (1)
Aspect: biological process
Evidence codes: IBA biological aspect of ancestor; IEA electronic annotation; ISO sequence orthology

Genes annotated directly (1):
- Aire (autoimmune regulator): involved in, IBA; IEA; ISO

Further genes annotated to more specific terms (3):
Adam8 Ccr2 Xcl1
